absent proximal tubule
Xenopus laevis, Xenbase phenotype annotations

Absence of proximal tubule.

Identifier: XPO:0125242
Synonyms: missing proximal tubule

Genes whose perturbation gives this phenotype (2):
- pax8.L (paired box 8 L homeolog): morpholino injection PMID:25446030
- pax8.S (paired box 8 S homeolog): morpholino injection PMID:25446030
